Gene set: Childhood Absence Epilepsy
Species: Homo sapiens
Database: Harmonizome dataset DisGeNET Gene-Disease Associations
Description: A childhood electroclinical syndrome that is characterized by brief and frequent absence seizures in children with age of onset between four and ten years. (Human Disease Ontology, DOID_1825)
Link: https://www.disgenet.org/browser/0/1/0/C4281785
Set type: disease
Association: gene-disease associations curated from genetic association studies
Measurement: genetic association by data aggregation from genome-wide association and other genetic association studies

Genes (31):
- ABCB1 (ATP binding cassette subfamily B member 1)
- CACNA1A (calcium voltage-gated channel subunit alpha1 A)
- CACNA1G (calcium voltage-gated channel subunit alpha1 G)
- CACNA1H (calcium voltage-gated channel subunit alpha1 H)
- CACNA1I (calcium voltage-gated channel subunit alpha1 I)
- CACNA2D2 (calcium voltage-gated channel auxiliary subunit alpha2delta 2)
- CACNG3 (calcium voltage-gated channel auxiliary subunit gamma 3)
- CAV3 (caveolin 3)
- CLCN2 (chloride voltage-gated channel 2)
- EFHC1 (EF-hand domain containing 1)
- GABBR1 (gamma-aminobutyric acid type B receptor subunit 1)
- GABRA1 (gamma-aminobutyric acid type A receptor subunit alpha1)
- GABRA5 (gamma-aminobutyric acid type A receptor subunit alpha5)
- GABRA6 (gamma-aminobutyric acid type A receptor subunit alpha6)
- GABRB3 (gamma-aminobutyric acid type A receptor subunit beta3)
- GABRD (gamma-aminobutyric acid type A receptor subunit delta)
- GABRG2 (gamma-aminobutyric acid type A receptor subunit gamma2)
- GJA8 (gap junction protein alpha 8)
- GRM4 (glutamate metabotropic receptor 4)
- HCN1 (hyperpolarization activated cyclic nucleotide gated potassium channel 1)
- JRK (Jrk helix-turn-helix protein)
- KCNK9 (potassium two pore domain channel subfamily K member 9)
- KCNQ3 (potassium voltage-gated channel subfamily Q member 3)
- KHDRBS3 (KH RNA binding domain containing, signal transduction associated 3)
- LGI4 (leucine rich repeat LGI family member 4)
- NIPA2 (NIPA magnesium transporter 2)
- NOTCH1 (notch receptor 1)
- SLC2A1 (solute carrier family 2 member 1)
- SLC6A1 (solute carrier family 6 member 1)
- TCOF1 (treacle ribosome biogenesis factor 1)
- TRAK1 (trafficking kinesin protein 1)
